Organism: Mus musculus
Source: miEAA, miRWalk GO mature

microRNAs (9):
- mmu-mir-132
- mmu-miR-132-3p
- mmu-miR-136-5p
- mmu-miR-149-5p
- mmu-miR-223-3p
- mmu-miR-30e-5p
- mmu-miR-324-3p
- mmu-miR-362-5p
- mmu-miR-7b-5p

microRNA set: GO0046470 phosphatidylcholine metabolic process
